Slowed horizontal saccades
Homo sapiens, Human Phenotype Ontology gene annotations

An abnormally slow velocity of horizontal saccadic eye movements.

Identifier: HP:0007885
Parent terms: is a Slow saccadic eye movements

Genes with this phenotype in their diseases (4):
- TUBA4A (tubulin alpha 4a): spastic ataxia 11, autosomal dominant (OMIM:621226, 1/12)
- ITPR1 (inositol 1,4,5-trisphosphate receptor type 1): spinocerebellar ataxia type 29 (OMIM:117360, 2/2)
- MAPT (microtubule associated protein tau): Progressive supranuclear palsy-corticobasal syndrome (ORPHA:240103, frequent)
- GBA1 (glucosylceramidase beta 1): Gaucher disease-ophthalmoplegia-cardiovascular calcification syndrome (OMIM:231005); Gaucher disease type 3 (ORPHA:77261, frequent)
